Gene set: neurotransmitter biosynthetic process (GO:0042136)
Species: Caenorhabditis elegans
Database: WormEnrichr library GO Biological Process GeneRIF Predicted zscore
Set type: genes predicted for the term from their co-expression with genes already linked to it

Genes (200):
snt-3, dop-1, flp-1, Y54G2A.26, clip-1, ccb-1, arcp-1, pghm-1, npr-2, pde-1, lgc-57, kcnl-2, unc-9, cah-2, F20D6.8, dgk-3, fbxa-152, lev-10, nrsn-1, npr-7, unc-43, F25E5.16, F54C9.7, tag-180, sulp-1,
dop-2, unc-25, unc-79, abts-3, jip-1, gbb-2, gpa-7, F54E4.3, ilcr-1, sul-2, unc-10, glb-24, frm-8, cpna-5, zig-5, syd-1, nlp-14, egl-47, DH11.5, shl-1, nep-21, K05F1.6, pdfr-1, unc-80, flp-9,
unc-18, snt-1, cmk-1, mec-1, F10E7.9, sol-1, arrd-6, nep-26, cest-19, eat-4, mfsd-6, F54G2.1, tbc-16, ckr-2, C29H12.6, rab-3, F32B5.7, inx-1, dop-5, M03C11.1, acy-2, nssp-70, kcnl-1, clh-2, madd-4,
cdka-1, C03H5.6, npr-16, pde-3, unc-2, fmil-1, drn-1, F14B6.2, sipa-1, unc-58, mpz-1, VM106R.1, cab-1, ZC581.9, gar-2, olrn-1, seb-3, T28D6.5, ceh-24, H01G02.3, egl-8, tpa-1, cal-4, ubc-17, rgs-6,
gbb-1, unc-64, cha-1, gpcp-1, nep-11, F20A1.4, glr-5, ida-1, twk-2, nanp-1, T12A7.2, unc-41, exp-2, rpy-1, dgk-5, prhg-1, unc-77, Y64G10A.7, pitp-1, ckk-1, sbt-1, glc-3, tyra-3, nrx-1, kin-1,
rbf-1, npr-18, lgc-56, avr-14, glb-25, marc-5, nca-2, trp-2, ZK721.3, nhr-1, lgc-46, trk-1, H10E21.5, aex-3, bug-1, arrd-17, mgl-3, F28E10.1, ncx-4, ptp-3, rga-6, gar-1, daf-5, ZK265.7, F19C6.3,
sad-1, srsy-2, lgc-58, ckr-1, acr-19, nlp-8, unc-1, tbc-8, daf-37, dmsr-8, lgc-39, cah-6, unc-13, slo-1, snt-4, gnrr-4, rimb-1, lge-1, twk-43, pdf-1, cfi-1, unc-103, che-7, dmsr-1, amt-3,
unc-73, W05H12.1, qui-1, ssr-2, tom-1, tba-5, pde-4, ptl-1, jnk-1, npr-3, unc-17, dgk-1, unc-36, unc-7, dyn-1, pll-1, egl-21, twk-17, unc-104, nlp-18, egl-2, kvs-3, plc-1, sue-1, F21D12.3
